Organism: Saccharomyces cerevisiae S288C
Source: Gene Ontology annotations
Aspect: biological process
Evidence codes: IMP mutant phenotype

Genes annotated directly (2):
- HOF1 (formin-binding protein HOF1): involved in, IMP PMID:21498574; IMP PMID:29321253
- MYO1 (myosin 1): involved in, IMP (part of mitotic cytokinesis) PMID:21173112

GO term: primary cell septum biogenesis
A cellular process that results in the biosynthesis of constituent macromolecules, assembly, and arrangement of constituent parts of a primary cell septum following nuclear division.
Identifier: GO:0031671
Parent terms: is a cellular component biogenesis; is a mitotic cytokinetic process; part of mitotic division septum assembly
